Organism: Mus musculus
Source: TFLink, small- and large-scale evidence

Targets (142):
Rnf214, Nt5m, Armc6, Poc5, Mrps26, Urb2, Slk, Kti12, Pvr, Nup58, Gm29427, Dffa, Pierce2, Pnpo, Stard7, Taf5l, Ppp1r3e, Arl6ip5, Ckap2l, Slc35e4, Urgcp, Prr11, Atg9a, Tnnt1, Zhx1,
Herpud1, Mylpf, Abhd18, Scfd2, Ccz1, Arhgap1, Ankrd35, Slc25a16, Dusp10, Zfp68, Ankrd45, Ska2, Txndc16, Dhx15, Plcl1, Mxd4, Shisa7, Mfap3l, Slc25a44, Ap1g2, Pcyt1a, Scrn1, Npdc1, Per1, Snx32,
Mfap1b, Mfap1a, Rbm39, Il1r2, Maf, Smdt1, Ms4a13, Wdr76, Acap3, Bicdl1, Tbl3, Rundc3b, Mfsd8, Cirbp, Pcbp4, Pde4dip, Pusl1, 4930404H24Rik, Mars1, Slc30a1, Ranbp6, Adgb, Hykk, Cyb5b, Atp6v0d1,
Ltv1, Znhit6, Tbc1d2, Cep44, Apmap, Zzef1, Yif1a, Fn3k, Tsc1, Grm2, Pank1, Adamts3, Glis1, Zhx3, Nol4l, Per2, Polr2l, Atosa, 5730522E02Rik, Urod, Fem1a, Atp5f1c, Uvrag, Gpr137c, Abcg2,
Faf1, Ltn1, Mbd6, Pfn2, Kin, Wiz, Actr1b, Cyb5d2, Gm29394, Rad51ap1, 6430548M08Rik, Ciao3, Sugp2, Edrf1, Pfkfb2, Otub2, Dynlrb2, Cyb5r4, Sptlc1, Atosb, Smim5, Phf19, Zc3h7a, Asb1, Naa25,
Ferry3, BC025920, Myadml2, Fbxo8, Tspan4, Atp6v1h, Wdr26, Apobec3, Pcx, Trappc10, Gpr158, Mks1, Hectd3, Ankzf1, Zfp408, 1700056E22Rik, Ccpg1

Transcription factor: Tgif2 (TGFB-induced factor homeobox 2)
